# presynaptic modulation of chemical synaptic transmission

Organism: Bos taurus
Source: Gene Ontology annotations
Aspect: biological process
Evidence codes: IBA biological aspect of ancestor; IEA electronic annotation

Any process, acting in the presynapse that results in modulation of chemical synaptic transmission.

Genes annotated directly (2):
- CHRNA4 (cholinergic receptor nicotinic alpha 4 subunit): involved in, IBA; IEA
- CHRNA5 (cholinergic receptor nicotinic alpha 5 subunit): involved in, IBA; IEA

Genes annotated directly: involved in, IEA (19):
ADCY1, ADORA2B, ADRA2A, CHRD, DGKI, DRD2, GIPC1, GLRA3, GRM2, GRM7, GSK3B, LAMP5, MYO6, NGFR, NOG, NRN1, PFN2, SYT12, YWHAH

Genes annotated directly: involved in, IBA (5):
CHRNA1, CHRNA2, CHRNA3, CHRNA6, CHRNB3

Further genes annotated to more specific terms (2):
FXR1, FXR2

Identifier: GO:0099171
Parent terms: is a modulation of chemical synaptic transmission
Child terms with annotated genes: regulation of translation at presynapse, modulating synaptic transmission (2)
